Disease: Marfan Lipodystrophy Syndrome
Species: Rattus norvegicus
Database: Rat Genome Database disease ontology annotations
Description: A syndrome characterized by congenital lipodystrophy, premature birth with an accelerated linear growth disproportionate to weight gain, and progeroid appearance with distinct facial features, including proptosis, downslanting palpebral fissures, and retrognathia. (OMIM)
Identifier: DOID:9005492
Synonyms: MARFANOID-PROGEROID-LIPODYSTROPHY SYNDROME; MARFANOID-PROGEROID SYNDROME; MARFAN-PROGEROID-LIPODYSTROPHY SYNDROME; MFLS; PROGEROID AND MARFANOID ASPECT-LIPODYSTROPHY SYNDROME
Parent terms: is a Marfan syndrome; is a lipodystrophy
Evidence codes: ISO sequence orthology

Genes annotated directly (1):
- Fbn1 (fibrillin 1): ISO from OMIM; ISO from ClinVar PMID:10464652
